Gene list: BL758 (BANP)
Species: Homo sapiens
Database: Harmonizome dataset NURSA Protein Complexes
Set type: protein complex
Association: protein-protein complex associations by identification of protein in complex recovered using IP-MS
Measurement: protein complex by immuno-precipitation followed by mass spectrometry

Genes (54):
PCBP2, NOLC1, TRIM39, SLX4, RPL8, EEF1A2, BANP, C4B, SRP14, PTP4A1, EIF4A2, RPS4Y2, TUBB2A, MYH9, SNRPE, RPL11, RPS4X, HSPA6, HOOK2, LYZ, PACSIN2, DLAT, HSPA5, HSPA8, H2BC10,
TUBB, SEC14L1, UBE2V1, MED25, TOP2A, PCBP1, CDC5L, FLNA, POLE, RBBP7, DDX21, RPS23, RPLP2, SRRM2, MOCOS, TUBB4B, TUBA3E, MPRIP, HNRNPK, PCDH15, DLST, RPLP0, MYBPC3, TUBB6, PRDX1,
RPL7, DDX17, MYLK, DDX39A
